Organism: Homo sapiens
Source: Rat Genome Database disease ontology annotations
Evidence codes: IAGP association of genotype and phenotype

Genes annotated directly (1):
- TAMM41 (TAM41 mitochondrial translocator assembly and maintenance homolog): IAGP from ClinVar; IAGP from OMIM; IAGP from ClinVar PMID:25741868

Disease: combined oxidative phosphorylation deficiency 56
A combined oxidative phosphorylation deficiency characterized by lethargy at birth, hypotonia, developmental delay, myopathy, and ptosis that has material basis in compound heterozygous mutation in the TAMM41 gene on chromosome 3p25.
Identifier: DOID:0070429
Synonyms: COXPD56; TAMM41-related condition
Parent terms: is a autosomal recessive disease; is a combined oxidative phosphorylation deficiency
